# Transcription: general machinery: RNA Pol II: elongation

Organism: Caenorhabditis elegans
Source: WormCat

Genes (30):
- ccnk-1 (Cyclin-like domain-containing protein)
- cdc-73 (Cell division cycle protein 73)
- cdk-9 (putative cyclin-dependent kinase 9)
- cids-1 (CID domain-containing protein 1)
- cids-2 (CID domain-containing protein)
- cit-1.1 (Cyclin-T1.1)
- cit-1.2 (Cyclin-T1.2)
- ctr-9 (RNA polymerase-associated protein CTR9)
- elc-1 (Elongin-C)
- elc-2 (Elongin-C)
- ell-1 (OCEL domain-containing protein)
- elof-1 (Transcription elongation factor 1 homolog)
- elpc-1 (Elongator complex protein 1)
- elpc-2 (Elongator complex protein 2)
- elpc-3 (Elongator complex protein 3)
- elpc-4 (Elongator complex protein 4)
- emb-5 (Suppressor of Ty 6 homolog)
- F54F7.10 (Elongin-C)
- fcp-1 (RNA polymerase II subunit A C-terminal domain phosphatase)
- mnat-1 (CDK-activating kinase assembly factor MAT1)
- scpl-1 (CTD small phosphatase-like protein 1)
- spt-4 (Transcription elongation factor SPT4)
- spt-5 (Transcription elongation factor SPT5)
- ssup-72 (RNA polymerase II subunit A C-terminal domain phosphatase ssup-72)
- T24H10.1 (Putative transcription elongation factor S-II)
- tag-343 (RNA polymerase II-associated factor 1 homolog)
- tceb-3 (Transcription elongation factor B polypeptide 3)
- tcer-1 (Transcription elongation regulator 1;WW domain-containing protein)
- Y105E8B.7 (YEATS domain-containing protein)
- ZK1127.6 (pseudo)
